UBE3A (ubiquitin protein ligase E3A)
Homo sapiens, GTRD 20.06

Method: at least one ChIP-seq meta-cluster of the factor in the promoter, -1000 to +100 bp from the transcription start site

Bound genes (3):
ENSG00000230021, ENSG00000263963, RNU6-1
